positive regulation of tolerance induction (GO:0002645)
Homo sapiens, miEAA, GO Annotations indirect mature

microRNAs (34):
- hsa-miR-148a-3p
- hsa-miR-10b-3p
- hsa-miR-4653-5p
- hsa-miR-384
- hsa-miR-3685
- hsa-miR-3921
- hsa-miR-3191-5p
- hsa-miR-152-5p
- hsa-miR-190a-3p
- hsa-miR-138-1-3p
- hsa-miR-29a-5p
- hsa-miR-628-5p
- hsa-miR-362-3p
- hsa-miR-152-3p
- hsa-miR-329-3p
- hsa-miR-5011-5p
- hsa-miR-4789-5p
- hsa-miR-3941
- hsa-miR-146a-3p
- hsa-miR-148b-3p
- hsa-miR-377-3p
- hsa-miR-5702
- hsa-miR-335-3p
- hsa-miR-301a-5p
- hsa-miR-3662
- hsa-miR-7975
- hsa-miR-8485
- hsa-miR-4789-3p
- hsa-miR-1252-3p
- hsa-miR-603
- hsa-miR-301b-5p
- hsa-miR-5571-3p
- hsa-miR-937-5p
- hsa-miR-3920
